Organism: Sus scrofa
Source: Gene Ontology annotations
Aspect: biological process
Evidence codes: IEA electronic annotation; ISS sequence or structural similarity

Genes annotated directly (3):
- TGFB3 (transforming growth factor beta 3): involved in, ISS; IEA
- F2R (coagulation factor II thrombin receptor): involved in, ISS; IEA
- TGFB1 (transforming growth factor beta 1): involved in, ISS; IEA

Genes annotated directly: involved in, IEA (4):
CREB3L1, F2, LARP6, SUCO

GO term: positive regulation of collagen biosynthetic process
Any process that activates or increases the frequency, rate or extent of the chemical reactions and pathways resulting in the formation of collagen, any of a group of fibrous proteins of very high tensile strength that form the main component of connective tissue in animals.
Identifier: GO:0032967
Synonyms: positive regulation of collagen anabolism; positive regulation of collagen biosynthesis; positive regulation of collagen formation; positive regulation of collagen synthesis
Parent terms: is a positive regulation of biosynthetic process; is a positive regulation of collagen metabolic process; is a regulation of collagen biosynthetic process
Regulates: positively regulates collagen biosynthetic process
